Relations of Homo sapiens NUP42 in curated interaction databases, through Pathway Commons

NUP42 interacts with APC (IntAct/BioGRID) [PMID 20936779]; APOBEC3F (BioGRID) [PMID 33961781]; AQR (BioGRID) [PMID 33961781]; ARHGEF19 (IntAct/BioGRID) [PMID 32203420]; ATXN2 (BioGRID) [PMID 33961781]; BCL2L2 (BioGRID) [PMID 33961781]; BCL2L2-PABPN1 (BioGRID) [PMID 33961781]; CARNMT1 (IntAct/BioGRID) [PMID 26186194, 28514442, 33961781]; CASC3 (BioGRID) [PMID 33961781]; CCDC9 (BioGRID) [PMID 33961781]; CDC40 (BioGRID) [PMID 33961781]; CELF1 (BioGRID) [PMID 33961781]; CFTR (IntAct) [PMID 36012204]; CHM (IntAct) [PMID 19615732]; CIT (BioGRID) [PMID 31586073]; CLK2 (BioGRID) [PMID 33961781]; CLK3 (BioGRID) [PMID 33961781]; CNOT1 (IntAct/BioGRID) [PMID 26496610]; COPS5 (IntAct/BioGRID) [PMID 21145461]; CPEB4 (BioGRID) [PMID 29395067]; CRNKL1 (BioGRID) [PMID 33961781]; CTIF (BioGRID) [PMID 29395067]; DDRGK1 (BioGRID) [PMID 32807901]; DDX19B (BioGRID) [PMID 29395067]; DERL1 (BioGRID) [PMID 34079125].
NUP42 interacts with DHX36 (BioGRID) [PMID 33961781]; DTX2 (BioGRID) [PMID 35198878]; ELAVL2 (BioGRID) [PMID 33961781]; EMD (BioGRID) [PMID 34079125]; FADD (IntAct/BioGRID) [PMID 30561431]; FAM111B (BioGRID) [PMID 33961781]; FAM120A (BioGRID) [PMID 33961781]; FAM20B (BioGRID) [PMID 33961781]; FASTKD2 (BioGRID) [PMID 33961781]; FUBP3 (BioGRID) [PMID 29395067]; FYTTD1 (BioGRID) [PMID 33961781]; GABARAPL1 (IntAct) [PMID 20562859]; GJD3 (BioGRID) [PMID 34079125]; GLE1 (BioGRID/HPRD) [PMID 16000379, 29395067, 29899397, 32460013, 33961781]; H1-2 (BioGRID) [PMID 33961781]; H1-6 (BioGRID) [PMID 33961781]; H2AX (BioGRID) [PMID 33961781]; HELZ (BioGRID) [PMID 33961781]; HNRNPC (BioGRID) [PMID 33961781]; HNRNPL (BioGRID) [PMID 33961781]; HSD17B11 (BioGRID) [PMID 34079125]; HSD3B7 (BioGRID) [PMID 34079125]; IGF2BP1 (BioGRID) [PMID 29395067]; IGF2BP2 (BioGRID) [PMID 29395067, 33961781]; IL17B (BioGRID) [PMID 33961781].
NUP42 interacts with ISY1 (BioGRID) [PMID 33961781]; KPNB1 (IntAct/BioGRID) [PMID 26496610]; KRT34 (IntAct/BioGRID) [PMID 32296183]; LARP1 (BioGRID) [PMID 33961781]; LARP1B (BioGRID) [PMID 33961781]; LCOR (IntAct) [PMID 35914814]; LSM14A (BioGRID) [PMID 29395067]; MAPRE1 (BioGRID) [PMID 35271311]; MARK2 (IntAct/BioGRID) [PMID 26496610]; MKRN1 (BioGRID) [PMID 33961781]; MKRN2 (BioGRID) [PMID 29395067, 32460013, 33961781]; MOV10 (BioGRID) [PMID 29395067, 33961781]; MRPL1 (BioGRID) [PMID 33961781]; MRPL13 (BioGRID) [PMID 33961781]; MRPL15 (BioGRID) [PMID 33961781]; MRPL45 (BioGRID) [PMID 33961781]; MRPS5 (BioGRID) [PMID 33961781]; MRPS9 (BioGRID) [PMID 33961781]; MTERF3 (BioGRID) [PMID 33961781]; MYCBP2 (BioGRID) [PMID 33961781]; MYCN (BioGRID) [PMID 35013218]; NCBP1 (IntAct/BioGRID) [PMID 26496610]; NCBP3 (BioGRID) [PMID 33961781]; NCL (BioGRID) [PMID 35271311]; NGRN (BioGRID) [PMID 33961781].
NUP42 interacts with NKTR (BioGRID) [PMID 33961781]; NUMA1 (BioGRID) [PMID 35271311]; NUP107 (IntAct/BioGRID) [PMID 26496610]; NUP153 (IntAct/BioGRID) [PMID 26496610]; NUP155 (BioGRID/HPRD) [PMID 16000379, 34079125]; NUP214 (BioGRID) [PMID 10228171]; NUP35 (BioGRID) [PMID 24927568, 32344865]; NUP43 (BioGRID) [PMID 26912792]; NUP58 (IntAct/BioGRID) [PMID 26496610]; NXF1 (BioGRID) [PMID 29395067]; NXF2 (IntAct/BioGRID) [PMID 28514442, 33961781]; NXF2B (IntAct/BioGRID) [PMID 28514442, 33961781]; NXT1 (BioGRID) [PMID 33961781]; OTULINL (BioGRID) [PMID 31056421]; PABPC4L (BioGRID) [PMID 33961781]; PABPN1 (BioGRID) [PMID 33961781]; PPHLN1 (BioGRID) [PMID 33961781]; PRKRA (BioGRID) [PMID 33961781]; PTCD1 (BioGRID) [PMID 33961781]; PUM1 (BioGRID) [PMID 29395067, 33961781]; PUM2 (BioGRID) [PMID 33961781]; RAB5A (BioGRID) [PMID 34079125]; RAB7A (BioGRID) [PMID 34432599]; RAB9A (BioGRID) [PMID 34079125]; RAC2 (BioGRID) [PMID 31871319].
NUP42 interacts with RAE1 (BioGRID) [PMID 19615732, 33961781]; RALY (BioGRID) [PMID 33961781]; RAN (BioGRID) [PMID 35271311]; RANBP1 (BioGRID) [PMID 35271311]; RBM45 (BioGRID) [PMID 33961781]; RBMS2 (BioGRID) [PMID 33961781]; RECQL4 (BioGRID) [PMID 29229926]; REEP5 (BioGRID) [PMID 34079125]; RHOA (BioGRID) [PMID 31871319]; RHOC (BioGRID) [PMID 31871319]; RIGI (BioGRID) [PMID 32513696]; RNF43 (BioGRID) [PMID 34702444]; RPL13 (BioGRID) [PMID 33961781]; RPL26L1 (BioGRID) [PMID 33961781]; RPL3 (BioGRID) [PMID 33961781]; RPLP0 (BioGRID) [PMID 33961781]; RPS20 (BioGRID) [PMID 34079125]; RPUSD3 (BioGRID) [PMID 33961781]; RPUSD4 (BioGRID) [PMID 33961781]; SEC13 (IntAct) [PMID 27194810]; SEC61B (BioGRID) [PMID 34079125]; SEC62 (BioGRID) [PMID 34079125]; SF3A1 (BioGRID) [PMID 33961781]; SLFN11 (BioGRID) [PMID 33536335]; SMAD9 (HPRD) [PMID 15231748].
NUP42 interacts with SNRPA (BioGRID) [PMID 35271311]; SNRPF (BioGRID) [PMID 35271311]; SRSF1 (BioGRID) [PMID 33961781]; SRSF10 (BioGRID) [PMID 33961781]; SRSF12 (BioGRID) [PMID 33961781]; SSR1 (BioGRID) [PMID 34079125]; ST7 (BioGRID) [PMID 29395067]; STAU2 (BioGRID) [PMID 33961781]; TAP1 (IntAct) [PMID 19165146]; TMPO (BioGRID) [PMID 34079125]; TMT1A (BioGRID) [PMID 34079125]; TRIM11 (BioGRID) [PMID 33961781]; TRUB2 (BioGRID) [PMID 33961781]; UBE2I (IntAct/BioGRID) [PMID 26496610]; UPF1 (BioGRID) [PMID 33961781]; VPS33A (BioGRID) [PMID 29778605]; XAB2 (BioGRID) [PMID 33961781]; XPO1 (BIND) [PMID 10358091]; YARS2 (BioGRID) [PMID 33961781]; YBX1 (BioGRID) [PMID 33961781]; YTHDC1 (BioGRID) [PMID 33961781]; ZC3H11A (BioGRID) [PMID 33961781]; ZC3H14 (BioGRID) [PMID 33961781]; ZCCHC3 (BioGRID) [PMID 33961781]; ZFR (BioGRID) [PMID 33961781].
NUP42 is in a complex with AAAS (IntAct) [PMID 12791264, 14681455, 23090414, 24315095, 26416747, 27016207 and 3 more]; AHCTF1 (IntAct) [PMID 12791264, 14681455, 23090414, 24315095, 26416747, 27016207 and 3 more]; GLE1 (IntAct/CORUM) [PMID 12791264, 14681455, 16000379, 23090414, 24315095, 26416747 and 4 more]; NDC1 (IntAct) [PMID 12791264, 14681455, 23090414, 24315095, 26416747, 27016207 and 3 more]; NUP107 (IntAct) [PMID 12791264, 14681455, 23090414, 24315095, 26416747, 27016207 and 3 more]; NUP133 (IntAct) [PMID 12791264, 14681455, 23090414, 24315095, 26416747, 27016207 and 3 more]; NUP153 (IntAct) [PMID 12791264, 14681455, 23090414, 24315095, 26416747, 27016207 and 3 more]; NUP155 (IntAct/CORUM) [PMID 12791264, 14681455, 16000379, 23090414, 24315095, 26416747 and 4 more]; NUP160 (IntAct) [PMID 12791264, 14681455, 23090414, 24315095, 26416747, 27016207 and 3 more]; NUP188 (IntAct) [PMID 12791264, 14681455, 23090414, 24315095, 26416747, 27016207 and 3 more]; NUP205 (IntAct) [PMID 12791264, 14681455, 23090414, 24315095, 26416747, 27016207 and 3 more]; NUP210 (IntAct) [PMID 12791264, 14681455, 23090414, 24315095, 26416747, 27016207 and 3 more]; NUP214 (IntAct) [PMID 12791264, 14681455, 23090414, 24315095, 26416747, 27016207 and 3 more]; NUP35 (IntAct) [PMID 12791264, 14681455, 23090414, 24315095, 26416747, 27016207 and 3 more]; NUP37 (IntAct) [PMID 12791264, 14681455, 23090414, 24315095, 26416747, 27016207 and 3 more]; NUP43 (IntAct) [PMID 12791264, 14681455, 23090414, 24315095, 26416747, 27016207 and 3 more]; NUP50 (IntAct) [PMID 12791264, 14681455, 23090414, 24315095, 26416747, 27016207 and 3 more]; NUP54 (IntAct) [PMID 12791264, 14681455, 23090414, 24315095, 26416747, 27016207 and 3 more]; NUP58 (IntAct) [PMID 12791264, 14681455, 23090414, 24315095, 26416747, 27016207 and 3 more]; NUP62 (IntAct) [PMID 12791264, 14681455, 23090414, 24315095, 26416747, 27016207 and 3 more]; NUP85 (IntAct) [PMID 12791264, 14681455, 23090414, 24315095, 26416747, 27016207 and 3 more]; NUP88 (IntAct) [PMID 12791264, 14681455, 23090414, 24315095, 26416747, 27016207 and 3 more]; NUP93 (IntAct) [PMID 12791264, 14681455, 23090414, 24315095, 26416747, 27016207 and 3 more]; POM121 (IntAct) [PMID 12791264, 14681455, 23090414, 24315095, 26416747, 27016207 and 3 more]; RAE1 (IntAct) [PMID 12791264, 14681455, 23090414, 24315095, 26416747, 27016207 and 3 more].
NUP42 is in a complex with RANBP2 (IntAct) [PMID 12791264, 14681455, 23090414, 24315095, 26416747, 27016207 and 3 more]; SEC13 (IntAct) [PMID 12791264, 14681455, 23090414, 24315095, 26416747, 27016207 and 3 more]; SEH1L (IntAct) [PMID 12791264, 14681455, 23090414, 24315095, 26416747, 27016207 and 3 more]; TPR (IntAct) [PMID 12791264, 14681455, 23090414, 24315095, 26416747, 27016207 and 3 more].